Gene set: mast cell granule
Species: Homo sapiens
Database: Harmonizome dataset COMPARTMENTS Text-mining Protein Localization Evidence Scores
Description: Coarse, bluish-black staining cytoplasmic granules, bounded by a plasma membrane and found in mast cells and basophils. Contents include histamine, heparin, chondroitin sulfates, chymase and tryptase. (Gene Ontology, GO_0042629)
Set type: cellular component
Association: protein-cellular component associations from automated text-mining of biomedical literature
Measurement: association by text-mining

Genes (66):
- CMA1 (chymase 1)
- TPSD1 (tryptase delta 1)
- CTRL (chymotrypsin like)
- CPA3 (carboxypeptidase A3)
- CPA4 (carboxypeptidase A4)
- TPSAB1 (tryptase alpha/beta 1)
- AMBP (alpha-1-microglobulin/bikunin precursor)
- SRGN (serglycin)
- EPX (eosinophil peroxidase)
- SERPINB4 (serpin family B member 4)
- LILRA1 (leukocyte immunoglobulin like receptor A1)
- TPSG1 (tryptase gamma 1)
- HDC (histidine decarboxylase)
- PTGDS (prostaglandin D2 synthase)
- DPP7 (dipeptidyl peptidase 7)
- TAC1 (tachykinin precursor 1)
- LPAR4 (lysophosphatidic acid receptor 4)
- RAB27B (RAB27B, member RAS oncogene family)
- F2RL1 (F2R like trypsin receptor 1)
- CPA2 (carboxypeptidase A2)
- APOB (apolipoprotein B)
- PRCP (prolylcarboxypeptidase)
- LILRB1 (leukocyte immunoglobulin like receptor B1)
- VAMP8 (vesicle associated membrane protein 8)
- CLC (Charcot-Leyden crystal galectin)
- TNF (tumor necrosis factor)
- STXBP2 (syntaxin binding protein 2)
- CTSG (cathepsin G)
- ACP3 (acid phosphatase 3)
- CPA1 (carboxypeptidase A1)
- PLA2G5 (phospholipase A2 group V)
- PF4 (platelet factor 4)
- SCAMP1 (secretory carrier membrane protein 1)
- CTSV (cathepsin V)
- SLC30A4 (solute carrier family 30 member 4)
- KNG1 (kininogen 1)
- HPSE (heparanase)
- C1QTNF5 (C1q and TNF related 5)
- SCG3 (secretogranin III)
- SOD2 (superoxide dismutase 2)
- UNC13D (unc-13 homolog D)
- C19orf48P (chromosome 19 open reading frame 48, pseudogene)
- SCARF1 (scavenger receptor class F member 1)
- STXBP3 (syntaxin binding protein 3)
- PCLAF (PCNA clamp associated factor)
- FN1 (fibronectin 1)
- CCL17 (C-C motif chemokine ligand 17)
- CTSE (cathepsin E)
- KLK1 (kallikrein 1)
- SYCN (syncollin)
- APOA4 (apolipoprotein A4)
- TSLP (thymic stromal lymphopoietin)
- IL3 (interleukin 3)
- CCL3 (C-C motif chemokine ligand 3)
- KLKB1 (kallikrein B1)
- CX3CL1 (C-X3-C motif chemokine ligand 1)
- CCL21 (C-C motif chemokine ligand 21)
- CCL2 (C-C motif chemokine ligand 2)
- MLPH (melanophilin)
- IL6 (interleukin 6)
- CFP (complement factor properdin)
- PTAFR (platelet activating factor receptor)
- FAAH (fatty acid amide hydrolase)
- CD68 (CD68 molecule)
- SYK (spleen associated tyrosine kinase)
- APOA1 (apolipoprotein A1)
